Organism: Homo sapiens
Source: miEAA, miRPathDB Reactome mature

microRNAs (8):
- hsa-miR-200c-3p
- hsa-miR-214-3p
- hsa-miR-296-5p
- hsa-miR-34a-5p
- hsa-miR-34b-3p
- hsa-miR-410-3p
- hsa-miR-449a
- hsa-miR-5695

microRNA set: Signaling by NOTCH1 t(7;9)(NOTCH1:M1580 K2555) Translocation Mutant
